# resistance to chemicals: decreased (lead(2+))

Organism: Saccharomyces cerevisiae S288C
Source: Saccharomyces Genome Database phenotype annotations

Genes whose perturbation gives this phenotype (30):
- RPL19B (60S ribosomal protein eL19 RPL19B): null, homozygous diploid, systematic mutation set PMID:25773006
- VMA2 (H(+)-transporting V1 sector ATPase subunit B): null, homozygous diploid, systematic mutation set PMID:25773006
- ACL4 (Acl4p): null, homozygous diploid, systematic mutation set PMID:25773006
- LDB19 (Ldb19p): null, homozygous diploid, systematic mutation set PMID:25773006
- PHO4 (phosphate-sensing transcription factor PHO4): null, homozygous diploid, systematic mutation set PMID:25773006
- RPS24A (40S ribosomal protein eS24 RPS24A): null, homozygous diploid, systematic mutation set PMID:25773006
- YDR203W: null, homozygous diploid, systematic mutation set PMID:25773006
- APM3 (Apm3p): null, homozygous diploid, systematic mutation set PMID:25773006
- YOR309C: null, homozygous diploid, systematic mutation set PMID:25773006
- PKR1 (Pkr1p): null, homozygous diploid, systematic mutation set PMID:25773006
- HIT1 (Hit1p): null, homozygous diploid, systematic mutation set PMID:25773006
- YCF1 (ATP-binding cassette glutathione S-conjugate transporter YCF1): null, homozygous diploid, systematic mutation set PMID:25773006
- ELP4 (Elongator subunit ELP4): null, homozygous diploid, systematic mutation set PMID:25773006
- PAT1 (deadenylation-dependent mRNA-decapping factor PAT1): null, homozygous diploid, systematic mutation set PMID:25773006
- YDR290W: null, homozygous diploid, systematic mutation set PMID:25773006
- RTT103 (Rtt103p): null, homozygous diploid, systematic mutation set PMID:25773006
- LSM6 (U4/U6-U5 snRNP complex subunit LSM6): null, homozygous diploid, systematic mutation set PMID:25773006
- APS3 (Aps3p): null, homozygous diploid, systematic mutation set PMID:25773006
- MMS22 (Mms22p): null, homozygous diploid, systematic mutation set PMID:25773006
- UBR1 (E3 ubiquitin-protein ligase UBR1): null, homozygous diploid, systematic mutation set PMID:25773006
- CYS4 (cystathionine beta-synthase CYS4): null, homozygous diploid, systematic mutation set PMID:25773006
- RPL21B (60S ribosomal protein eL21 RPL21B): null, homozygous diploid, systematic mutation set PMID:25773006
- BTS1 (farnesyltranstransferase): null, homozygous diploid, systematic mutation set PMID:25773006
- FYV5 (Fyv5p): null, homozygous diploid, systematic mutation set PMID:25773006
- KCS1 (inositol polyphosphate kinase KCS1): null, homozygous diploid, systematic mutation set PMID:25773006
- COG1 (Golgi transport complex subunit COG1): null, homozygous diploid, systematic mutation set PMID:25773006
- VPS61 (Dubious open reading frame; unlikely to encode a functional protein, based on available experimental and comparative sequence data; not conserved in closely related Saccharomyces species; 4% of ORF overlaps the verified gene RGP1; deletion causes a vacuolar protein sorting defect): null, homozygous diploid, systematic mutation set PMID:25773006
- SEC22 (SNAP receptor SEC22): null, homozygous diploid, systematic mutation set PMID:25773006
- GND1 (phosphogluconate dehydrogenase (decarboxylating) GND1): null, homozygous diploid, systematic mutation set PMID:25773006
- APL6 (AP-3 complex subunit beta): null, homozygous diploid, systematic mutation set PMID:25773006

Parent terms: is a resistance to chemicals: decreased
